leptomycin B binding
Canis lupus familiaris, Gene Ontology annotations

Binding to leptomycin B.

Identifier: GO:1901707
Parent terms: is a fatty acid binding; is a heterocyclic compound binding
Aspect: molecular function
Evidence codes: IEA electronic annotation

Genes annotated directly (1):
- ID3 (inhibitor of DNA binding 3): enables, IEA
